# Juvenile Rheumatoid Arthritis

Organism: Homo sapiens
Source: miEAA, HMDD precursor

microRNAs (2):
- hsa-mir-125a
- hsa-mir-146a
